microRNA set: ASCC3
Species: Homo sapiens
Database: miEAA, miRTarBase mature

microRNAs (9):
hsa-miR-124-3p, hsa-miR-1226-3p, hsa-miR-30a-5p, hsa-let-7a-5p, hsa-miR-98-5p, hsa-miR-425-5p, hsa-miR-16-5p, hsa-let-7b-5p, hsa-let-7f-5p
